Organism: Homo sapiens
Source: Harmonizome dataset GO Biological Process Annotations 2025
Set type: biological process
Association: gene-biological process associations from curated gene annotations
Measurement: association by literature curation

Genes (59):
ABCB10, AMFR, ASB11, ATF4, ATF6, ATF6B, BAG3, BAK1, BAX, BHLHA15, CDK5RAP3, CREB3L1, CREB3L4, DAB2IP, DAXX, DDIT3, DERL1, DERL2, DERL3, EDEM2, EDEM3, EIF2AK3, ERMP1, ERN1, HERPUD1,
HERPUD2, HSF1, HSPA1A, HSPA5, HSPB8, HSPD1, MBTPS1, MBTPS2, NFE2L2, OPTN, PACRG, PARP16, PARP6, PARP8, PRKN, PTPN1, QRICH1, RHBDD1, RHBDD2, RNF7, SELENOS, SERP1, SERP2, TBL2, TM7SF3,
TMBIM4, TMBIM6, TMTC4, VAPB, VCP, VSIG2, WFS1, XBP1, YOD1

Gene set: cellular response to unfolded protein
Any process that results in a change in state or activity of a cell (in terms of movement, secretion, enzyme production, gene expression, etc.) as a result of an unfolded protein stimulus. (Gene Ontology, GO_0034620)
Link: http://amigo.geneontology.org/amigo/term/GO:0034620
